# T cell, Endometrium

Organism: Homo sapiens
Source: CellMarker 2.0
Tissue: Endometrium
Condition: normal

Marker genes (1):
- CD3E (CD3 epsilon subunit of T-cell receptor complex): experiment (PMID 33685511)

Cell Ontology: CL:0000084
Papers: Single-cell transcriptomic analysis of eutopic endometrium and ectopic lesions of adenomyosis. Cell & bioscience 2021 (PMID 33685511)
